# BL1745 (CITED1)

Organism: Homo sapiens
Source: Harmonizome dataset NURSA Protein Complexes
Set type: protein complex
Association: protein-protein complex associations by identification of protein in complex recovered using IP-MS
Measurement: protein complex by immuno-precipitation followed by mass spectrometry

Genes (73):
HSP90AA1, POLR2A, EIF4A3, TSC1, IFNA14, IQGAP1, LMNB1, PACS1, SEC16A, HOOK3, HSP90AB1, PCBP2, HSPA6, DNAJC8, GTF2I, WDR26, RARS1, RANBP10, AP1M1, EEF1A1, EEF1A2, TSC2, RAN, EML3, EFTUD2,
FMNL3, HSPA8, HSPA5, GID8, AP1B1, TBC1D7, RIPOR1, LDHB, HSPA1B, MSH6, C4B, PCBP1, GAPVD1, ABTB2, AGFG1, ARMC8, AP2B1, RPLP0, HSPB1, RANBP9, SF3B1, UBA1, DNM1L, FMNL2, CDC5L,
SMARCC2, LMNA, TUBA3E, TRIM28, RMND5A, PARP1, HSPA2, RFC5, HSPA1L, NOP56, EWSR1, ACTG2, POLR2B, WDR44, WDR47, WNK1, SNX8, MKLN1, FMNL1, ACTG1, EIF4G1, RIF1, CLPTM1L
